Gene list: ACDC
Species: Homo sapiens
Database: Enrichr library Rare Diseases GeneRIF ARCHS4 Predictions
Set type: genes associated with a disease
Resource: https://www.ncbi.nlm.nih.gov/gene/about-generif

Genes (200):
A1CF, AADAC, ABCB11, ABCB4, ABCG8, ACE2, ACOT12, ACOX2, ACSM2A, ACSM2B, ACSM5, ADH1A, ADH1B, ADH1C, ADH4, ADH6, AFM, AGPAT2, AGXT, AGXT2, AKR1C4, AKR7A3, ALDH2, ALDH4A1, ALDOB,
AMBP, ANG, ANGPTL3, ANPEP, AOX1, APCS, APOA5, APOC1, APOC2, APOC3, APOC4, APOC4-APOC2, APOF, ARG1, BAAT, BHMT, BHMT2, C1orf115, C1S, C2, C3P1, C4BPA, C6, C8A, C8B,
C8G, C9, CCL15-CCL14, CDHR2, CDHR5, CES1, CES2, CFB, CFH, CFHR1, CFHR2, CFHR3, CFHR4, CFHR5, CLRN3, CPB2, CREB3L3, CYP2A6, CYP2C18, CYP2C8, CYP2C9, CYP2D6, CYP2E1, CYP2J2, CYP4A11,
CYP4A22, CYP4F12, CYP4F2, CYP8B1, DGAT1, DIO1, DPYS, ENPEP, ENTPD5, EPHX1, F11, F13B, F2, F7, F9, FETUB, FMO3, FTCD, G6PC1, GBA3, GBP7, GJB1, GLYAT, GLYATL1, GLYCTK,
GNMT, GPD1, GPT, GYS2, HABP2, HAO1, HAO2, HGD, HNF4A, HP, HPD, HPR, HPX, HRG, HSD17B6, IGFALS, INHBC, ITIH1, ITIH4, KHK, KNG1, LRG1, MAOA, MAOB, MASP2,
MAT1A, MBL2, MEP1A, MLXIPL, MOGAT2, MTARC2, MTND4P20, MTTP, MYO1A, NAT2, NR1H4, NR1I2, ORM1, ORM2, OTC, PAH, PBLD, PC, PCK1, PCK2, PGLYRP2, PLA2G12B, PLG, PLGLB2, PRAP1,
PROC, RARRES2, RBP4, RDH16, REEP6, RETSAT, RP11-400G3.5, RP4-608O15.3, RP5-966M1.6, RTP3, SAA4, SDS, SEC16B, SELENOP, SERPINA1, SERPINA4, SERPINC1, SERPING1, SLC10A1, SLC15A1, SLC17A4, SLC22A1, SLC22A10, SLC22A7, SLC23A1,
SLC25A47, SLC28A1, SLC2A2, SLC38A3, SLC39A5, SLC46A3, SLC6A19, SLCO1B1, TAT, TDO2, TM4SF5, TMEM176A, TMEM37, TMEM82, TMPRSS6, TST, UGT1A1, UGT1A4, UGT2B15, UGT2B4, UGT2B7, UROC1, VNN1, VTN, XPNPEP2
